# right lung caudal lobe lobar bronchus mesenchyme

Organism: Mus musculus
Source: Alliance of Genome Resources curated wild-type expression
Aspect: anatomical structure

Genes expressed here (1):
- Sfi1 (Sfi1 homolog, spindle assembly associated (yeast)): (TS23, RNA in situ) PMID:21267068

Identifier: EMAPA:17988
Parent terms: is a right lung mesenchyme; is a lobar bronchus mesenchyme; part of right lung caudal lobe lobar bronchus
